Gene list: PMC10867181__F3
Species: Homo sapiens
Database: Harmonizome dataset PFOCR Pathway Figure Associations 2024
Description: Hypoxia regulates the metastatic cascade (Pathway Figure Optical Character Recognition, )
Study: PMC10867181
Link: https://pfocr.wikipathways.org/figures/PMC10867181__F3.html
Set type: pathway
Association: protein-pathway associations extracted from figures in published literature
Measurement: association by literature curation

Genes (9):
ANGPTL4, CTNNB1, CXCR4, HIF1A, ILK, LOX, PAFAH1B1, TCF3, ZEB1
